HCC827 Nuclear N2 30609389
Homo sapiens, Enrichr library SubCell BarCode

Set type: proteins located in a subcellular compartment
Resource: http://www.subcellbarcode.org/

Genes (262):
ACIN1, ADNP, ADNP2, AQR, ARHGAP11A, ARID4A, ATF2, ATF7, ATRX, AURKB, AURKC, BAHD1, BCL11A, BCL7A, BCOR, BOP1, BPTF, BRD2, C14orf93, CABIN1, CACTIN, CBLL1, CBX1, CBX2, CBX5,
CCDC71L, CDCA2, CDCA5, CDYL, CHAMP1, CHERP, CHRAC1, CIPC, CKAP2, CLASRP, CLK1, CLK2, CPSF2, CPSF4, CREB1, CSTF1, CSTF3, CWC22, CWC25, DCLRE1A, DDX39A, DDX39B, DDX49, DEDD, DMAP1,
DNMT3A, E2F6, EHMT1, EHMT2, EIF4A3, EPOP, ESCO1, ESRRA, FANCD2, FBXO28, FIP1L1, FOSL1, FOSL2, GATAD2A, GLRX2, GPANK1, HCFC2, HLTF, HMBOX1, HMG20A, HMGN1, HMGN2, HMGN3, HMGXB4, HNRNPH1,
HNRNPH2, IKZF2, ING5, INIP, INTS11, INTS13, INTS8, JADE1, JADE2, JRKL, JUN, JUNB, JUND, KAT6B, KCTD18, KDM1B, KDM2A, KDM4D, KDM5B, KHDRBS3, KIF20A, KIF22, KRCC1, L3MBTL2, L3MBTL3,
LCOR, LCORL, LEMD2, LMNA, LRIF1, LRWD1, MAU2, MBD2, MCM3AP, MDC1, MDN1, MEAF6, MGA, MLLT6, MTA1, MTA3, MUM1, MX2, MYC, MYOM1, N4BP2L2, NAIF1, NCOA5, NEMP2, NFIL3,
NFKBIL1, NFRKB, NIPBL, NKAPD1, NKTR, NR2C2, NSD3, NSMCE3, NSMCE4A, NTHL1, NUP153, NUP43, NUP50, NXF1, NXT1, NXT2, ORC2, ORC3, ORC4, ORC5, OVOL1, OVOL2, PARN, PAXBP1, PCGF1,
PCGF6, PDS5B, PHF20L1, PHF3, PHF5A, PHRF1, PITX2, PML, POGZ, POLR2A, POLR2E, POLR2F, POLR2G, PPIG, PRDM11, PRR14, PSIP1, RAD21, RAE1, RANBP2, RBFOX2, RBM12B, RBM15, RBM15B, RBM17,
RBM39, RBM6, RCC1, RIF1, RNF168, RNF169, RRN3, SAMD1, SEH1L, SENP1, SENP2, SETD2, SETD5, SF3A1, SF3A2, SF3A3, SF3B1, SF3B2, SF3B4, SLF2, SLU7, SMARCA4, SMARCD1, SMARCD2, SMC1A,
SMC3, SMC6, SNRNP70, SNRPA1, SNRPD3, SNRPG, SNW1, SP100, SPIN4, SRCAP, STAG1, STAG2, SUPT6H, SYMPK, TAF15, TARDBP, TBP, TCF20, TENT4B, TFAP2A, TFAP4, TFIP11, TOPORS, TRAIP, TRIM27,
TTC14, U2SURP, UBTF, USF1, VIRMA, VPS72, WIZ, WTAP, YEATS4, YJU2B, YLPM1, ZBED4, ZBTB2, ZBTB20, ZBTB33, ZBTB40, ZBTB44, ZC3H13, ZC3H18, ZCCHC10, ZFHX4, ZMYND8, ZNF106, ZNF148, ZNF280D,
ZNF292, ZNF319, ZNF444, ZNF513, ZNF532, ZNF560, ZNF581, ZNF597, ZNF638, ZNF644, ZNF737, ZNHIT1
